MP_DECREASED_SUSCEPTIBILITY_TO_WEIGHT_LOSS
Mus musculus, MSigDB 2026.2.Mm, Mammalian Phenotype Ontology

smaller decrease in body weight over time when compared to the average decrease in weight in response to dietary modification, fasting or caloric restriction, infection or xenobiotic treatment

Exact source: MP:0010181

Members (10):
- Ct55 (cancer/testis antigen 55)
- Havcr2 (hepatitis A virus cellular receptor 2)
- Il17rb (interleukin 17 receptor B)
- Il25 (interleukin 25)
- Klb (klotho beta)
- Nox4 (NADPH oxidase 4)
- Padi4 (peptidyl arginine deiminase, type IV)
- Rprm (reprimo, TP53 dependent G2 arrest mediator candidate)
- Ticam1 (TIR domain containing adaptor molecule 1)
- Tlr4 (toll-like receptor 4)
